Organism: Saccharomyces cerevisiae S288C
Source: Gene Ontology annotations
Aspect: biological process
Evidence codes: IGI genetic interaction

Genes annotated directly (1):
- SWE1 (tyrosine protein kinase SWE1): involved in, IGI with RIX1 PMID:15107621; IGI with SDA1 PMID:15107621; IGI with TIF6 PMID:15107621

Further genes annotated to more specific terms (9):
FAR11 FAR10 EFG1 FAR7 POG1 FAR3 CLN2 VPS64 FAR8

GO term: re-entry into mitotic cell cycle
The resumption of the mitotic cell division cycle by cells that were in a quiescent or other non-dividing state.
Identifier: GO:0000320
Parent terms: is a cell cycle process
Child terms with annotated genes: re-entry into mitotic cell cycle after pheromone arrest (9)
